Disease: Drinking behavior processes
Species: Homo sapiens
Database: DisGeNET, all sources
UMLS: C0013124
Class: Individual Behavior

Score 0.1 to 0.3 (7):
- ALDH2 (aldehyde dehydrogenase 2 family member)
- MYL2 (myosin light chain 2)
- BRAP (BRCA1 associated protein)
- CUX2 (cut like homeobox 2)
- CCDC63 (coiled-coil domain containing 63)
- HECTD4 (HECT domain E3 ubiquitin protein ligase 4)
- VHRT (ventricular heart development associated lncRNA)
